microRNA set: AHNAK
Species: Homo sapiens
Database: miEAA, miRTarBase mature

microRNAs (5):
- hsa-miR-324-5p
- hsa-miR-335-5p
- hsa-miR-34a-5p
- hsa-miR-1303
- hsa-miR-421
